microRNA set: mir-2355
Organism: Homo sapiens
Source: miEAA, miRBase Family precursor

microRNAs (1):
hsa-mir-2355
